dopamine catabolic process
Rattus norvegicus, Gene Ontology annotations

The chemical reactions and pathways resulting in the breakdown of dopamine, a catecholamine neurotransmitter and a metabolic precursor of noradrenaline and adrenaline.

Identifier: GO:0042420
Synonyms: dopamine breakdown; dopamine catabolism; dopamine degradation
Parent terms: is a dopamine metabolic process; is a catecholamine catabolic process
Aspect: biological process
Evidence codes: IBA biological aspect of ancestor; ISO sequence orthology; ISS sequence or structural similarity

Genes annotated directly (6):
- Maoa (monoamine oxidase A): acts upstream of or within, ISO
- Slc6a3 (solute carrier family 6 member 3): acts upstream of or within, ISO
- Aldh2 (aldehyde dehydrogenase 2 family member): involved in, ISO
- Comt (catechol-O-methyltransferase): acts upstream of or within, ISO
- Dbh (dopamine beta-hydroxylase): acts upstream of or within, ISO | involved in, ISS; IBA; ISO
- Sult1a1 (sulfotransferase family 1A member 1): involved in, ISS; ISO
